Organism: Drosophila melanogaster
Source: FlyBase phenotype annotations (phenotypic class, or the anatomical structure affected)

Genes whose perturbation gives this phenotype (2):
- Amph (Amphiphysin): Amph<26> PMID:21347281
- Svip (small VCP interacting protein): Svip<KO> (adult stage) PMID:33479240

Phenotype: T-tubule
